Organism: Mus musculus
Source: NCI-Nature Pathway Interaction Database, Enrichment Map gene sets
Note: members projected from human orthologs

Genes (45):
- T (brachyury, T-box transcription factor T)
- Fasn (fatty acid synthase)
- Itch (itchy, E3 ubiquitin protein ligase)
- Top2a (topoisomerase (DNA) II alpha)
- Brca2 (breast cancer 2, early onset)
- Nrg1 (neuregulin 1)
- Itga3 (integrin alpha 3)
- Igfbp3 (insulin-like growth factor binding protein 3)
- Perp (PERP, TP53 apoptosis effector)
- Fosl2 (fos-like antigen 2)
- Atm (ataxia telangiectasia mutated)
- Stxbp4 (syntaxin binding protein 4)
- Rack1 (receptor for activated C kinase 1)
- Ada (adenosine deaminase)
- Mdm2 (MDM2 proto-oncogene)
- Sec14l2 (SEC14-like lipid binding 2)
- Cdkn2a (cyclin dependent kinase inhibitor 2A)
- Gsk3b (glycogen synthase kinase 3 beta)
- Trp63 (transformation related protein 63)
- Pou2f2 (POU domain, class 2, transcription factor 2)
- Yap1 (yes-associated protein 1)
- Bdkrb2 (bradykinin receptor, beta 2)
- Il1a (interleukin 1 alpha)
- Mre11a (MRE11A homolog A, double strand break repair nuclease)
- Sfn (stratifin)
- Ccnb2 (cyclin B2)
- Hes1 (hes family bHLH transcription factor 1)
- Tcf7l1 (transcription factor 7 like 1 (T cell specific, HMG box))
- Cebpd (CCAAT/enhancer binding protein delta)
- Dlx5 (distal-less homeobox 5)
- Adrm1 (adhesion regulating molecule 1 26S proteasome ubiquitin receptor)
- Axl (AXL receptor tyrosine kinase)
- Rrad (Ras-related associated with diabetes)
- Wwp1 (WW domain containing E3 ubiquitin protein ligase 1)
- Notch1 (notch 1)
- Vdr (vitamin D (1,25-dihydroxyvitamin D3) receptor)
- Col5a1 (collagen, type V, alpha 1)
- Gpx2 (glutathione peroxidase 2)
- Ppp2r5a (protein phosphatase 2, regulatory subunit B', alpha)
- Krt14 (keratin 14)
- Hbp1 (high mobility group box transcription factor 1)
- Fbxw7 (F-box and WD-40 domain protein 7)
- Krt5 (keratin 5)
- Hells (helicase, lymphoid specific)
- Rab38 (RAB38, member RAS oncogene family)

Pathway: Validated transcriptional targets of deltaNp63 isoforms
